# congenital myopathy 4A

Organism: Homo sapiens
Source: Rat Genome Database disease ontology annotations
Evidence codes: IAGP association of genotype and phenotype

A congenital myopathy that is characterized by skeletal muscle weakness, particularly in the muscles of the shoulders, upper arms, hips, and thighs.

Genes annotated directly (8):
- SELENON (selenoprotein N): IAGP from ClinVar; IAGP from ClinVar PMID:11528383; IAGP from ClinVar PMID:12192640; 8 more
- MYL2 (myosin light chain 2): IAGP from ClinVar PMID:25741868
- ACTA1 (actin alpha 1, skeletal muscle): IAGP from ClinVar; IAGP from ClinVar PMID:10508519; IAGP from ClinVar PMID:10528865; 5 more
- TPM2 (tropomyosin 2): IAGP from ClinVar PMID:25741868
- TPM3 (tropomyosin 3): IAGP from ClinVar; IAGP from OMIM; IAGP from ClinVar PMID:12467750; 5 more
- SCN4A (sodium voltage-gated channel alpha subunit 4): IAGP from ClinVar PMID:25741868
- RYR1 (ryanodine receptor 1): IAGP from ClinVar PMID:10051009; IAGP from ClinVar PMID:10097181; IAGP from ClinVar PMID:10484775; 40 more
- MYH7 (myosin heavy chain 7): IAGP from ClinVar PMID:10521296; IAGP from ClinVar PMID:10563488; IAGP from ClinVar PMID:10750581; 17 more

Identifier: DOID:0080102
Synonyms: CFTD; CMYO4A; congenital fiber-type disproportion; congenital myopathy 4A, autosomal dominant; congenital myopathy with fiber-type disproportion; SEPN1-related disorders
Parent terms: is a autosomal dominant disease; is a physical disorder; is a congenital myopathy
